Organism: Homo sapiens
Source: Orphanet rare diseases and associated genes

Associated genes (7):
- KCNT1 (potassium sodium-activated channel subfamily T member 1): disease-causing germline mutation(s), PMID:23086396
- CHRNA4 (cholinergic receptor nicotinic alpha 4 subunit): disease-causing germline mutation(s), PMID:7550350 PMID:20301348
- DEPDC5 (DEP domain containing 5, GATOR1 subcomplex subunit): disease-causing germline mutation(s) (loss of function), PMID:23542697 PMID:23542701
- CHRNA2 (cholinergic receptor nicotinic alpha 2 subunit): disease-causing germline mutation(s), PMID:16826524 PMID:20301348
- CABP4 (calcium binding protein 4): disease-causing germline mutation(s), PMID:29108277
- CRH (corticotropin releasing hormone): disease-causing germline mutation(s), PMID:16222669 PMID:20301348
- CHRNB2 (cholinergic receptor nicotinic beta 2 subunit): disease-causing germline mutation(s), PMID:11062464 PMID:20301348

Disease: Sleep-related hypermotor epilepsy
A rare seizure disorder characterized by intermittent dystonia and/or choreoathetoid movements that occur during sleep. The clusters of nocturnal motor seizures are often stereotyped and brief.
Identifier: ORPHA:98784
Parent terms: is a Neurological channelopathy of the central nervous system due to a genetic potassium channel defect; is a Neurological channelopathy of the central nervous system due to a genetic acetylcholine receptor defect; is a Variable age-onset epilepsy syndrome
